Set: mantle zone of the Fc
Species: Mus musculus
Database: Enrichr library Allen Brain Atlas
Set type: genes expressed above or below the brain average in a brain structure
Resource: http://www.brain-map.org/

Up-regulated or higher (301):
Prdm6, Ggcx, Cd79b, Cldn1, Amhr2, Ccnb3, Muc15, Chchd4, Itgb2, Nt5c1b, Cradd, Trp53, Wnt2, Cst5, Opn1mw, Igsf5, Atf7, Stab1, Lipk, Dnajc3, Gata5, Aicda, Id1, Bcl2a1a, Bpifb4,
Abcb11, Aass, Sack1b, Hpx, Ankrd61, Cdh5, Arhgap12, Bcl10, Pdgfrb, Pltp, C3ar1, Sgk1, Pygl, Msx1, Cab39l, Gata1, Ttc21a, Meig1, Epas1, Gprin2, Tmtc4, Rhpn1, Myh7, Slc22a13, Hpn,
Coq4, Tmod3, Lrrc69, Zkscan14, Commd8, Ryr3, Pkd1l1, Tmem87b, Calcrl, Apoa1, Pgpep1l, Ptpn1, Ctsc, Pole, Mrc1, Abcc9, Dock5, Prlr, Myot, Tes, C11ORF70, Il1b, ADH1C, Popdc1, Ppfibp2,
Kansl1l, Gjb3, Acot12, Mcm7, Csn2, Lss, ZNF449, Nlrc3, Itga11, Aldob, Fzd10, Rftn2, Fgf2, Alpk1, Pkd1l2, Dnajb13, Dynlt4, Bmp10, F11r, Smad5, Efs, Cd9, Gpr19, Egflam, Tfpi2,
Slc24a1, Ribc2, Uxt, Lman1l, Ccl28, Haus6, Efna4, Gpr55, RNASET2, Sox17, Tgfb2, Hunk, Plxnc1, Klhl21, C3ORF67, Ebf2, Hpf1, Lrit2, Itga1, Cutc, Nfkb2, Slc13a2, Pus10, Ctrl, Rest,
Riiad1, Spink8, Ccdc13, Or10w1, Xcl1, Kiss1, Agmo, Ciao2a, Asb15, Cpt1a, CYP4F22, Stc2, Ly9, Mrgprx3-ps, Ifitm3, Clec4g, Tfcp2l1, Agbl2, OR4C45, Nrm, Dok2, OR1S1, Banf2, Zkscan5, Birc3,
Slc22a6, Ugt2a1, Bfsp2, Clec7a, Tmprss11a, Slc35f2, Or5ar1, Slc10a2, Pygm, Stag2, Igsf1, Bend7, Poll, Gpt2, Ttc16, Krt75, Elf1, Acy3, Rnf111, Nfatc3, C5ORF45, Erich6b, Tshr, TTC30A, Ces5a,
Abcb10, Znrf4, Rapsn, Ccdc15, Lep, Qrich2, Cdc14a, Gdpd3, Tekt4, Ms4a8a, Lrguk, Chsy1, SLCO1A2, Ooep, Nxph2, Zfp507, Chd1, Lamp3, Colec12, Kirrel1, Kcng2, Edn1, Cd14, Colec10, Klk12,
Nkg7, Fcgr2b, Col8a1, Catsper3, Art5, Cdca4, Slc28a3, Zfp689, Agr2, Btla, Iqgap1, Ntsr2, Spast, Npm3, Ormdl1, Phldb2, Meox2, Slc15a3, Epha7, Srd5a1, Zmynd10, Cul4b, Pcdh9, Mif4gd, Cd163,
Kcnmb1, Slamf1, PIH1D3, Bcl3, Hgd, Ednra, Ss18, Ing5, Zfyve26, Pyy, Cnn2, Ubqln2, Nmu, Tst, Mmp14, Notch3, Foxa1, Ffar3, Dcst1, Itln1, Lefty2, Cldn2, Ggn, Gpr161, Vpreb3,
Prss50, Sostdc1, Fzd2, Cst11, Mr1, Cish, Zbtb41, Rin3, Traf3ip2, Aspm, Alox15, ZNF764, Serpini2, Cd300lb, Ccdc25, Csf1, Gtsf1, Il10, Thumpd2, Zbtb20, Osmr, Cacna2d4, Hjv, Nlrc5, Plac8,
R3hdml, Krt31, Ermap, Arhgef16, Zfp82, Dock7, Prc1, Mall, Spaca7, Lins1, Prim1, Agpat2, Aldh2, Efemp1, Pnma5, Raver1, Nrg3, Klrd1, Hepacam2, Inhbe, Angptl7, Parp4, Pglyrp3, Prpf4, Cltrn,
Il7

Down-regulated or lower (300):
6430548M08Rik, Abca3, Acadvl, Acbd6, Ache, ACSM2A, Adcyap1r1, Add2, Agfg1, Agrp, Alkbh6, Angptl2, Ankib1, Ap2m1, Apc2, Arhgef15, Arrb1, Art3, Atp6v0c, Atp8a2, Atpaf1, Atxn2, B4galt5, Bag2, Barhl1,
Bax, Bcas2, Bcl7c, Bdkrb1, Bri3bp, C17ORF49, C1ORF116, C20ORF27, C3ORF62, C5ORF42, C6ORF136, C7ORF62, Cacng5, Cadm1, Camsap1, Camta1, Cby3, Ccdc82, Ccpg1, Ccr7, Cdca7, Cdca8, Cdcp1, Cdh22, Cdk5,
Cdyl, Cep350, Clcn6, Clstn3, Cpxcr1, Crem, Csdc2, Ctps2, Cux2, Cxcr6, Deaf1, Dennd2c, Dgkk, Cit, Diablo, Disp2, Dmac2, Dmbx1, Dmrt1, Dnm3, Dnmbp, Dnmt1, Dpp10, Dusp26, Dyrk1a,
E2f3, Eaf2, Ece1, Ece2, Eea1, Eid3, Elavl2, Elovl5, Ensa, Epha8, Epm2a, Eppk1, Erbb2, Etnk2, Evl, Exosc5, Ezr, Fam199x, Fbrs, Fbxo3, Fgf1, Fgf12, Fkbp6, Flii, Flywch2,
Fndc3a, Fsd1, Fubp1, Fxyd6, Gabra3, Gabrg1, Gan, Ganc, Gap43, Gdf2, Gfi1b, Ghsr, Glb1, Glra2, Glrb, Gpx6, Gria4, Grik2, Grip2, Grm1, Grm8, Gsdma, Gtf2f2, Gsr, Hadha,
Hpcal1, Hrh1, Hsd17b13, Htr7, Igdcc4, Iqsec3, Itsn1, Jund, Kcnk6, Kcnt1, Kdm2a, Khdrbs2, Kif20a, Kif2c, Klhl7, L1cam, Lipa, LOC728392, Lpar3, Lrrc49, Lsm5, MAGEA11, Mageb5, Magel2, Mapk11,
Mapt, Mest, Metrnl, Mical3, Miip, Moap1, Mre11a, Mrps18b, Mta3, Myh11, Naa10, Nae1, Nap1l5, Nat8l, Ncam1, Ncapg, Ncoa7, Negr1, Nfs1, Nme1, Nmur1, Nova1, Nqo2, Tec, Nrg2,
Nsdhl, Nub1, Opa1, Oprl1, Oxtr, P4htm, Pacsin1, Pax8, Pcdhb12, Pcsk1, Pcsk1n, Pdcd11, Pdhb, Peg10, Phactr4, Phf1, Phtf1, Pak1, Pla2g4b, Plcb4, Plekhb2, Plk5, Pnma8b, Pnpla6, Polr3gl,
Pou1f1, Ppme1, Ppp1r14b, Pkd1, Prokr2, Prph, Prss56, Prune2, Psmd12, Pyroxd1, Raly, Rap1gap2, Rbck1, Rcan2, Resp18, Rgs7, Rimklb, Rims3, Ripply3, Rit2, Rnd1, Rnf208, Rnf25, Rusc1, Sar1b,
Sars1, Sbsn, Sc5d, Scn11a, Sema4f, Sema4g, Sesn3, Sgsm1, Sh3bp5l, Sh3kbp1, Shisa9, Slc30a9, Slc36a1, Slc6a11, Slc7a13, Slc7a6, Smad9, Smarcd3, Smc6, Acat2, Sorcs1, Sox21, Spire2, Srxn1, Stat5a,
Stc1, Sv2c, Svop, Syt4, Tac1, Taf4b, Taf5, Tagln3, Tbc1d4, Tbl3, Tbx15, Tcea2, Tceal9, Tcf20, Tecta, Tex10, Tfcp2, Tmem11, Tmem135, Tmem163, Tmem35a, Tmem63b, Tmie, Tmx2, Tnnt3,
Tnrc6a, Tpbg, Tprg1l, Trim26, Trnau1ap, Trpm2, Ttc22, Ttc3, Tuba1a, Txnl4a, Ubl4a, Ubr4, Usp10, Vasp, Vcp, Vps37b, Vps72, Vwa5b2, Xpo6, Zbtb38, Zcchc12, Zic4, ZNF184, ZNF483, Zyx
